# muscle hypertonia

Organism: Mus musculus
Source: Mouse Genome Informatics, Mammalian Phenotype annotations of single-gene genotypes

increased muscle tension resulting in stiffness of the muscles in the resting state

Genes whose perturbation gives this phenotype (12):
- Dscam (DS cell adhesion molecule): Dscam<3J>/Dscam<3J> PMID:23300735
- Glra1 (glycine receptor, alpha 1 subunit): Glra1<spd>/Glra1<spd> PMID:8062927; Glra1<tm1Betz>/Glra1<tm1Betz> PMID:17114051
- fsq: fsq/fsq
- Wnt1 (WNT family member 1): Wnt1<sw>/Wnt1<sw>
- Glrb (glycine receptor, beta subunit): Glrb<spa-Alb>/Glrb<spa-Alb>; Glrb<spa>/Glrb<spa> PMID:10651857
- nd (nodding): nd/nd
- Aspa (aspartoacylase): Aspa<tm1a(EUCOMM)Wtsi>/Aspa<tm1a(EUCOMM)Wtsi> PMID:21625469
- Slc32a1 (solute carrier family 32 (GABA vesicular transporter), member 1): Slc32a1<tm1Bros>/Slc32a1<tm1Bros> PMID:16701208
- Slc12a6 (solute carrier family 12, member 6): Slc12a6<tm1Tjj>/Slc12a6<tm1Tjj> PMID:14532115
- Clcn1 (chloride channel, voltage-sensitive 1): Clcn1<m1Anu>/Clcn1<m1Anu>
- Pcdhg: Pcdhg<tm1.1Tman>/Pcdhg<tm1.1Tman> PMID:22884324
- Slc6a5 (solute carrier family 6 (neurotransmitter transporter, glycine), member 5): Slc6a5<tm1Betz>/Slc6a5<tm1Betz> PMID:14622583; Slc6a5<m1J>/Slc6a5<m1J> PMID:22272310

Identifier: MP:0004143
Synonyms: muscle hypertonicity; muscle hypertonus; muscle spasticity
Parent terms: is a abnormal muscle tone
